Organism: Mus musculus
Source: Gene Ontology annotations
Aspect: biological process
Evidence codes: IBA biological aspect of ancestor; IEA electronic annotation; IMP mutant phenotype; ISO sequence orthology; ISS sequence or structural similarity

Genes annotated directly (3):
- Bid (BH3 interacting domain death agonist): acts upstream of or within, IMP PMID:11369777
- Mtch1 (mitochondrial carrier 1): involved in, ISS; IEA; ISO
- Mtch2 (mitochondrial carrier 2): involved in, ISS; IEA; ISO

Genes annotated directly: involved in, IBA (4):
Mtx1, Mtx2, Mtx3, Samm50

Further genes annotated to more specific terms (1):
Tomm70a

GO term: protein insertion into mitochondrial outer membrane
The process comprising the insertion of proteins from outside the organelle into the mitochondrial outer membrane, mediated by large outer membrane translocase complexes.
Identifier: GO:0045040
Synonyms: mitochondrial outer membrane protein import; protein import into mitochondrial outer membrane; protein transport into mitochondrial outer membrane
Parent terms: is a outer mitochondrial membrane organization; is a protein insertion into mitochondrial membrane
Child terms with annotated genes: alpha helical protein insertion into mitochondrial outer membrane (3)
